PFOCR Pathway Figure Associations 2024
Organism: Homo sapiens
Source: Harmonizome
Sets of genes/proteins extracted from pathway figures in research publications using optical character recognition, updated for 2024

MMP1, SP1, TGFA (PMC2675492__F1; Biochemical schematics: This figure maybe regarded as the biochemical underpinning of our model (Pathway Figure Optical Character Recognition, ))
EIF4E, JAG2, RPS28, YBX1 (PMC10778012__F5; tRF-mediated translational regulation (Pathway Figure Optical Character Recognition, ))
COL3A1, CTHRC1, SMAD2, SMAD3, SMAD4, TIMP1 (PMC11171484__F4; Systemic inhibition of TGFB signaling in the fibrotic lung by pirfenidone and localized inhibition of TGFB signaling in the fibrotic niche by bexotegrast (A,B) (Pathway Figure Optical Character Recognition, ))
CTNNB1, HGF, PLG (PMC2645343__F2a; Drug development against metastasis-related genes and their pathways: A rationale for cancer therapy (Pathway Figure Optical Character Recognition, ))
GLI3, GLS, POR (PMC10382901__F5; Genetic alterations in MED12 promote castration-resistant prostate cancer through modulation of GLI3 signaling (Pathway Figure Optical Character Recognition, ))
FAAP100, FAAP24, UBE2T (PMC1852792__F6; A hypothetical model for association of four subcomplexes in the FA core complex (Pathway Figure Optical Character Recognition, ))
SF1, SOX9, SRY, WT1 (PMC1288263__F2; Mammalian sex determination: a molecular view (Pathway Figure Optical Character Recognition, ))
CHPF, CHSY1, CHSY3, CS (PMC2627520__F2; Biosynthesis of Natural and Hyperelongated Chondroitin Sulfate Glycosaminoglycans: New Insights into an Elusive Process (Pathway Figure Optical Character Recognition, ))
CIITA, IRF2, JAK2, STAT1, TAP1 (PMC1421301__F1; Interferon Regulatory Factor Expression in Human Breast Cancer (Pathway Figure Optical Character Recognition, ))
IL1B, NGF, PGF, PLG (PMC2096753__F1; Summary of purinergic pathways involved in microglial response (Pathway Figure Optical Character Recognition, ))
ATP7A, ATP7B, COX17, DLAT, FDX1, LIAS (PMC11064406__F4; Molecular mechanisms of cuproptosis (Pathway Figure Optical Character Recognition, ))
CDC42, CLN3, FAR1 (PMC22667__F1; Pheromone response pathway in yeast and summary of epistatic interactions with STE4 and STE11 (Pathway Figure Optical Character Recognition, ))
AQP4, CORT, NLRP3, TREM2 (PMC10796102__F5; Communication between the gastrointestinal tract and cerebral lymphatic system is mediated directly and indirectly by immune, neural and endocrine pathways (Pathway Figure Optical Character Recognition, ))
ATM, CCNB1, CDC25C, KLK5, ZNF582 (PMC11033433__F4; Research progress on radiation resistance of cervical cancer (Pathway Figure Optical Character Recognition, ))
NFATC4, PARG, SRR (PMC2293084__F8; PARP-1 in NFAT signaling pathway (Pathway Figure Optical Character Recognition, ))
ADAMTS1, APC, APCS, CTNNB1, MYH9, PTN (PMC11005958__F1; Glucocorticoid signaling and the impact of high-fat diet on adipogenesis in vivo (Pathway Figure Optical Character Recognition, ))
CCR2, CX3CL1, CX3CR1 (PMC2149843__F1; A pro-adhesive PPARGamma-mediated chemokine receptor switch, CCR2→CX3CR1, in atherosclerosis (Pathway Figure Optical Character Recognition, ))
CYP2D6, UGT1A10, UGT1A9 (PMC11089204__F5; Proposed metabolic pathway of psilocybin and its active metabolite psilocin (Pathway Figure Optical Character Recognition, ))
GATA3, ID2, NOTCH1, PAX5, SPIB (PMC2634812__F5; Schematic of counterbalancing and dose-dependent regulatory forces that act on T-cell precursors through the ETP and DN2 stages (Pathway Figure Optical Character Recognition, ))
IL25, IL33, MADCAM1 (PMC11016262__F3; Immune cells along the gut-lung axis (Pathway Figure Optical Character Recognition, ))
JAK2, PROX1, STAT3 (PMC2519632__F6; Proposed model of KSHV-induced lymphatic reprogramming of endothelial cells (Pathway Figure Optical Character Recognition, ))
APC, BUB1, LEF1 (PMC1774275__F4; The chromosomal instability (CIN) pathway (see text for details) (Pathway Figure Optical Character Recognition, ))
APC, CD28, LAT, PTEN, ZAP70 (PMC10088895__F1; PD-1/PD-L1 pathway plays a role in immunosuppression (Pathway Figure Optical Character Recognition, ))
FOXO1, GRB2, IGF1, MTOR (PMC2682019__F9; A link between glucose and insulin signaling in Beta-cells (Pathway Figure Optical Character Recognition, ))
BAX, CDK1, MTOR (PMC11036658__F9; Targeted inhibition of the PI3K/AKT/mTOR pathway by (+)-anthrabenzoxocinone induces cell cycle arrest, apoptosis, and autophagy in non-small cell lung cancer (Pathway Figure Optical Character Recognition, ))
FABP4, GPX4, GSDMD, IL18, LDLR, NLRP3 (PMC10993426__F4; Metabolites, metabolic pathways and related metabolic genes that play the roles in pyroptosis (Pathway Figure Optical Character Recognition, ))
IDI1, KLHL27, PTS (PMC10178209__F4; Biosynthetic pathway to produce patchoulol and Alpha- and Beta-santalol in S (Pathway Figure Optical Character Recognition, ))
IRS1, PDK1, PTEN (PMC3128635__F2; Crosstalk and feedback in ERK and PI3K signaling downstream of RAS (Pathway Figure Optical Character Recognition, ))
GATA2, GATA4, ISL1, NKX2-5 (PMC2729932__F2; ES-EB system has made possible the identification of multipotent progenitors for both hemato-vascular and cardio-vascular derivatives (Pathway Figure Optical Character Recognition, ))
ADRB2, BDNF, EGFR, METTL3, NGF (PMC10985190__F2; Nerves promote tumour cell growth and survival The neural impact on tumors is mediated through sympathetic, parasympathetic, and sensory nerves, as indicated by solid lines in the diagram (Pathway Figure Optical Character Recognition, ))
